Organism: Candida tropicalis MYA-3404
Source: Gene Ontology annotations
Aspect: biological process
Evidence codes: IEA electronic annotation

Genes annotated directly (1):
- ARC19 (Arc19p): acts upstream of or within, IEA

GO term: actin filament polymerization
Assembly of actin filaments by the addition of actin monomers to a filament.
Identifier: GO:0030041
Synonyms: actin polymerization
Parent terms: is a actin polymerization or depolymerization; is a protein polymerization
